hypogonadotropic hypogonadism 21 with or without anosmia
Xenopus laevis, Alliance of Genome Resources disease annotations

A hypogonadotropic hypogonadism that has material basis in heterozygous mutation in the FLRT3 gene on 20p11, sometimes in association with mutations in other genes.

Identifier: DOID:0090093
Synonyms: HH21
Parent terms: is a autosomal dominant disease; is a hypogonadotropic hypogonadism; is a Olfaction Disorders
Evidence codes: IEA electronic annotation

Associated genes (2):
- flrt3.S (fibronectin leucine rich transmembrane protein 3 S homeolog): implicated via orthology, IEA based on FLRT3 (Hsa)
- flrt3.L (fibronectin leucine rich transmembrane protein 3 L homeolog): implicated via orthology, IEA based on FLRT3 (Hsa)
